# epidermolytic hyperkeratosis 2B

Organism: Homo sapiens
Source: Alliance of Genome Resources disease annotations
Evidence codes: IAGP association of genotype and phenotype

An epidermolytic hyperkeratosis that is characterized by generalized erythema, erosions, scaling, and easily breaking blisters that become less frequent later in life, while hyperkeratosis increases that has material basis in homozygous mutation in the KRT10 gene on chromosome 17q21.

Associated genes (1):
- KRT10 (keratin 10): implicated, IAGP

Identifier: DOID:0061208
Synonyms: EHK2B; epidermolytic hyperkeratosis 2B, autosomal recessive
Parent terms: is a autosomal recessive disease; is a epidermolytic hyperkeratosis 2
